Compound: lovastatin
Species: Homo sapiens
Database: DSigDB
Evidence: text mining of abstracts

Genes named with it (35):
- ABCA1 (ATP binding cassette subfamily A member 1): PMID 21633866, 21811066, 21660955, 21245384, 23434428, 20979792
- ABCD1 (ATP binding cassette subfamily D member 1): PMID 21721033, 21721033, 20626746, 20626746, 20683960
- ATP6V0A2 (ATPase H+ transporting V0 subunit a2): PMID 22433254, 20200958, 24088225, 24088225, 21757497, 22715163
- ATP8A2 (ATPase phospholipid transporting 8A2): PMID 22760833, 22885669, 20979792, 23159926, 23029387
- BBS9 (Bardet-Biedl syndrome 9): PMID 22718749, 21391495, 24551627, 24861761, 24366310, 24990555
- BCL2 (BCL2 apoptosis regulator): PMID 20087654, 22814414, 23764197, 23271636, 19760159
- CASP3 (caspase 3): PMID 23391520, 21624609, 22294184, 21258249, 22814414, 22253518
- CDT1 (chromatin licensing and DNA replication factor 1): PMID 20012601, 20012601, 20824619, 20824619, 21349922, 21609321
- CYGB (cytoglobin): PMID 20486243, 20012601, 20824619, 21349922, 21495633, 22885669
- CYP2B6 (cytochrome P450 family 2 subfamily B member 6): PMID 21349922, 24701824, 20962060, 24184963, 24184963, 20551241
- CYP2C8 (cytochrome P450 family 2 subfamily C member 8): PMID 22281720, 23227093, 23227093, 24569517, 24569517, 22086082
- EGFR (epidermal growth factor receptor): PMID 19945766, 21660955, 21245384, 21555376, 20838437, 20562912
- EPHB2 (EPH receptor B2): PMID 21317023, 21757497, 22715163, 24718106, 24817927, 24980223
- FES (FES proto-oncogene, tyrosine kinase): PMID 24112551, 24379585, 23000003, 21430599, 21903868
- FTH1 (ferritin heavy chain 1): PMID 21168770, 21994451, 22653811, 20459026, 21187676, 22554600
- GYPE (glycophorin E (MNS blood group)): PMID 21187676, 20413873, 23485731, 21903868, 21605082
- HLP (hyperkeratosis lenticularis perstans): PMID 24256019, 20012601, 22281720, 20386561, 20386561, 21189658
- HSD11B1 (hydroxysteroid 11-beta dehydrogenase 1): PMID 23529608, 24158017, 22058071, 23131380, 20197195
- ICAM1 (intercellular adhesion molecule 1): PMID 23960033, 21445895, 23300448, 22185406, 22058071
- IL6 (interleukin 6): PMID 22797249, 22910717, 24857811, 21189431, 21189431, 21130693
- LEP (leptin): PMID 21555376, 24477821, 23320041, 24878942, 20507274, 20069551
- LPL (lipoprotein lipase): PMID 22779185, 23360447, 22018327, 23959724, 23959724
- MAPK3 (mitogen-activated protein kinase 3): PMID 21258249, 21697731, 24718106, 22253518, 21198644, 24846270
- MTR (5-methyltetrahydrofolate-homocysteine methyltransferase): PMID 22796435, 24390568, 20526818, 23839981, 23253428
- PCNA (proliferating cell nuclear antigen): PMID 23391520, 24895782, 22294184, 23271636, 21907187
- PHETA1 (PH domain containing endocytic trafficking adaptor 1): PMID 22159572, 21927961, 23360447, 21472649, 24680992, 22018327
- POLD4 (DNA polymerase delta 4, accessory subunit): PMID 21811066, 20219644, 21874649, 23434428, 24980223, 23839981
- RAC1 (Rac family small GTPase 1): PMID 24316867, 22039482, 21833028, 23012366, 21907187
- ROCK1 (Rho associated coiled-coil containing protein kinase 1): PMID 20200958, 22796435, 21317023, 21130456, 20562912, 20338582
- ROS1 (ROS proto-oncogene 1, receptor tyrosine kinase): PMID 21852078, 21130456, 21874649, 23720343, 23159926, 19910460
- SLC7A1 (solute carrier family 7 member 1): PMID 23122125, 21852078, 21184795, 20683960, 23887896
- SREBF2 (sterol regulatory element binding transcription factor 2): PMID 20459026, 22675522, 24770487, 21084441, 21084441
- TNF (tumor necrosis factor): PMID 24857811, 21130693, 21985375, 21445895, 19046782, 22712078
- TP53 (tumor protein p53): PMID 21883038, 22710979, 21258249, 21356574, 24166281, 23271636
- VCAM1 (vascular cell adhesion molecule 1): PMID 22280454, 21445895, 22185406, 22058071, 23170972
